Anterior cingulate area, ventral part, 6a
Mus musculus (genes given as human orthologs), Harmonizome dataset Allen Brain Atlas Adult Mouse Brain Tissue Gene Expression Profiles

Set type: tissue
Association: gene-tissue associations by differential expression of gene across tissues
Measurement: gene expression by in situ hybridization

High expression (588):
CYP17A1, YBX2, ART3, DEDD, CDON, TBC1D24, COL12A1, C1orf162, GNG12, CHSY3, SDK2, MBIP, ZSWIM4, FANCD2, KRT80, ST6GAL2, CDH11, IGSF21, SLC35F4, DIP2B, XRN1, CDKL3, CEL, MALL, GRIK3,
RAI14, OC90, CFAP251, TEDC1, NCOA3, NLRP12, KIAA1217, FMN2, POLR2H, VPS4B, HIVEP1, PNPLA5, PI15, SERINC2, IMP4, SRPX, RNF186, VHL, EEF1D, TBC1D25, USPL1, KCNIP3, FCER1A, ERBIN, HIP1R,
ATP6V0C, NIT1, DOC2A, FER, NOPCHAP1, MTERF2, BRME1, VAMP3, SHCBP1L, POLR2F, PTGS1, MYL4, ATP6V0D1, CTC1, WNT16, CORT, CENPI, PLA2G1B, LRP2, RELL1, NEB, RMDN1, KLHDC3, PPP1R3G, NEK6,
PIP4K2C, PLAUR, NXT1, CPT1B, POLL, MKRN3, TMEM50A, VPS13A, WDR19, RNPEP, SGTB, OR4E2, RIBC2, PRICKLE1, RGS11, SLA, PI4KA, PTP4A1, GPR176, ARK2C, TM4SF5, FAM131B, TFR2, PNP, C6orf163,
GALNT9, TMEM63C, ATP6V0E2, CHST3, ARHGAP25, C10orf90, SCAMP5, PKP4, PIANP, TLE4, PPP1R18, SNW1, PPP3R2, BMP3, CRYL1, GRK3, TBR1, SREBF2, RNF14, SULF2, LDHA, FFAR2, AMBN, SLC6A13, EDC4,
ODAM, NANOS3, PTK2, CADM4, EPS15, SRPK1, VAMP5, NCK2, SCG3, VIP, GTF3C4, EPHB6, HK1, OR6F1, ACTG1, SLC1A2, PSMB10, PGAM5, STMN1, TMEM132A, HPCAL4, LIMCH1, KCNU1, MAPK11, SPOCK1,
TANC2, FAR1, ALX4, NT5C, KCTD17, TRUB2, CCDC185, SSTR4, UBE2K, LOC100506944, SLC15A4, RAB1A, PHKA2, SFT2D1, MARS2, DMRT1, UBE2E2, FAM163B, DMAC1, TMEM74, AFDN, TTC9B, CCN2, PSMD2, ZBTB38,
TMEM52B, DKK3, MAP10, SCFD1, FAM135A, PGK1, SNX13, HNRNPLL, MAP3K5, KLHL12, SIRT1, PRDM1, GK5, BSDC1, GRM3, MADD, PPID, KRT16, ZBTB10, C2orf69, SNCA, HS3ST2, ANG, RANBP9, CCDC124,
LYPD8, RAB26, STK11, CDIPT, AMHR2, FBXO11, INPPL1, NCKAP1, NAT10, ROS1, ROCK2, TUBGCP2, ALDH1B1, FRRS1L, RNASEL, PER3, ZNF287, SPN, LRFN2, FCHSD1, EIF4G3, GBA2, MMP7, PPARA, HECW2,
PPME1, SNRPN, FXYD7, ZDHHC9, PFKL, CNTLN, CREG2, MDGA2, MMP16, ITGA7, CHRNG, SI, EID1, NXPH3, LSS, MTA2, RPRM, RBBP9, CRKL, MYO5A, DYRK2, COPS7A, ZMYM2, PDPK1, ZNF394,
DUSP7, CCDC175, PUS7, C8orf34, OGFRL1, GNB1, WDCP, PSD3, TMEM196, LONP1, PRNP, CSMD1, PPP3CB, WDR54, GRM8, NSD3, B3GALT1, CTSG, CSNK1A1, IL20RB, UBN1, CWH43, RILPL2, STK25, ADGRL1,
MARCHF6, SLC49A4, ZNF365, ADNP, METTL1, SIM1, NPTX2, MAGI2, PHF24, ANKRD39, SYNGR1, B3GALT2, NIPAL3, ARAP2, PFKP, BBLN, MTR, PRKD1, COL6A6, LYPD6, SSBP3, SCAI, DLG5, LUC7L3, TRAK2,
XDH, PDE1C, NDUFB9, OXR1, SPRED2, SEMA5B, GZF1, LPCAT4, UBE2U, VPS51, TRIM56, DXO, MAN1C1, ATP13A1, SPIC, RAB11B, OMP, NT5C3A, OSTM1, RASAL1, RABGAP1L, NCALD, ANXA7, ETV5, FOSB,
CDK13, HERC4, ABHD15, LEFTY2, PPP6R1, SCN2A, SPACA4, ASB7, KRAS, PABPC5, EEF1A1, PTPN11, KREMEN1, HECW1, HDAC4, CSE1L, PRSS35, FBLN2, P4HA1, SPPL3, CNTN1, SYT6, BRK1, SLC50A1, ITSN2,
WDR1, RXFP2, E2F5, CD69, OR56A4, CHRNA5, PLCL2, SATB1, KAT7, OR10J5, NDFIP2, ADGRF1, PHF5A, CXCL12, KAT2A, NEU3, LACTB2, PCDHA12, ANTXRL, ANKH, AFG2A, KLHL21, DSG3, GPBP1L1, CAP2,
RPL27, ENTPD8, NUDT3, ATP2B1, NMT1, MPHOSPH10, ABHD17A, TCP1, ERCC1, JUP, CDK2AP2, SRD5A1, GLB1L2, KCNMB4, LAMC1, RTN4RL2, ST3GAL5, OSTN, ADAMTS8, MAP2K3, SLC30A5, SLC39A10, NARS2, PPP6C, NDST1,
VPS29, CSGALNACT1, SIGIRR, NPTX1, PIM3, RUNX2, MFAP4, ELP5, USP7, SUPV3L1, WDR48, SLC39A1, USF2, TMEM151A, NCAPG2, LRATD2, VPS26B, CRTAM, LDB2, PPIG, ATL1, PPP1R37, ADAMTS16, PCDHB12, AGBL3,
BTBD8, PKM, PROM2, LGALS2, KLF10, MRPL38, WWOX, MTMR7, UQCC4, SAMD8, NPAS3, SYN1, PAK6, SYT12, SLC26A5, SV2B, DTWD2, DYTN, EGR1, CHMP7, SOX8, TSPAN5, RAI1, SHCBP1, ARPC3,
KIFBP, COMMD4, DTX4, ALAS2, TMEM222, GAPVD1, LINGO1, XPO6, ADCY1, SPMIP5, NPR3, IL11RA, AFP, HELT, GPD1, TEX38, TMTC2, C20orf173, RHBDL3, XKR9, NMRAL1, PRRC1, HSPH1, ELP1, SLC30A8,
SHLD1, RAPH1, EMC3, PCDHA5, HPRT1, TCEANC2, MED13L, TELO2, COL5A1, RPS19BP1, WIPF2, MARK2, RBP4, GALNT14, IPO5, ZNF488, ZFPM2, ZCCHC3, DLGAP4, IER5, CTCF, HILPDA, IL17RA, BRCC3, NFIX,
CNIH3, ASAP1, CABIN1, MPZL3, ZBTB12, TSSK4, RAD51C, MAPK8, AIP, ASIC2, CYB5R4, FBXW4, COL4A4, CXXC5, USP43, TMEM40, SLC8A1, FRMPD4, UMODL1, MARK3, SMNDC1, P3H1, SYT7, KLF14, UBE2L6,
TOP2A, LRRC38, FTH1, UNC13A, CYB5A, SRRM4, CLEC1A, GINS1, SPON1, MNAT1, TRMT1, MAT2B, TRIB1, DENND4C, FAM76A, CABP2, CHRM3, METTL3, PLXNB3, SNX2, ALDH3A1, ANKRD22, ZAR1, STK32C, SEPTIN7,
CTNNA2, ZCCHC24, AMT, SEL1L3, DLG2, CCDC146, MMP17, ESF1, SLC60A1, HOXA6, PPP1R3F, DGUOK, OOEP, RIC8A, ARHGAP32, NUP210L, TMPRSS15, PLEKHM3, SMAP1, CDH9, VWDE, SQOR, COX16, LZTS3, C4orf46,
NEDD9, ACTR6, EVI5, RAPGEF1, CDH18, PRKCE, ADCY2, PTPRN2, SLC36A1, MYO3A, DEPDC1, OR2B11, TEX47

Low expression (524):
DHRS9 LYG1 LPIN3 GPR141 RIPOR3 MPZ TMCO4 GJA8 NLRP5 NOD2 SEPTIN6 NIF3L1 PRRG4 GLDN FASLG LRRC18 G6PC2 CRACR2A LIM2 PELI3 DPF3 UNC13D CPB1 FBRS SELENOO
LCA5L SPON2 MYBPH TSR3 ADGRE1 ESYT3 RNF207 AOAH HERPUD1 LCP1 C3 COL9A2 PLPP5 GHSR CPA1 ALKBH6 NUP155 GP6 IFI16 ARL9 TTLL3 GLYCTK CMTM3 OOSP2 MPZL2
PRELP SLC10A6 RSPO4 CYP2S1 MRPS5 FGL2 ADCY4 ENGASE H2AZ2 PGAP4 ROMO1 TMEM207 TNK1 FGD5 ASPH ABCB4 PATZ1 LRRN4 ASF1B BCL2A1 SDCBP2 EPHX1 IGFBP1 PTBP3 CHST6
LOC100507656 IL7R TRIM47 CDH22 CD19 NSG1 GBP2 MANSC4 MBLAC2 JUND ADGRV1 FGB DMC1 FBXO44 DNAAF19 TMEM267 UBXN1 MMEL1 C1orf53 ALDH16A1 CDH17 CUX2 FAM178B ZCWPW1 SLC51B
DNAJC5G SCFD2 RLIG1 MAP3K13 SNX27 TAS2R39 RETN HBEGF IL24 TAF4B MARCHF3 OR6K2 SLC35G1 DHX34 ATP1B2 TMEM202 IDO1 IFNB1 ITIH2 GCK KANSL3 SELENBP1 KERA SLC34A2 APOA2
ATP2C2 PBX1 FHIT LRCH4 NCR1 CARD9 CYSRT1 IRGM TDRD5 ELMO3 LDOC1 PLSCR5 LOC101929327 FGF1 TKFC MBOAT1 ACCS MAPK14 DNAH10 CHPT1 DPAGT1 EIF2AK1 TNFSF13B MAPK12 FMOD
CFAP206 SNRK BTBD9 PRR16 TRAF3IP3 ACAP1 PHKB PHF1 LRRC32 NCCRP1 ZSWIM8 TMEM150B PCDHB16 ARMH4 MNMIP1 HLX EPB41L5 ISYNA1 CCKAR ZNF202 WDR38 TMEM147 BCL2L10 CSF2RA SLC41A3
KARS1 BCL2L12 NEK4 PGM3 DAB2 DQX1 CLDN10 ZNF358 MMP19 CARD19 CNTD1 TPP1 CHIA PCK1 GJA5 SCARF2 TXNRD2 TMEM120B RENBP TRAM2 PNMA8B NEMP1 CCDC177 COX6B2 LAMA1
FBXO43 CCNO COX10 ARHGAP17 COMMD5 LMBR1L CD3D TEX55 HK3 SLC22A15 CBR1 HTR3B SLAIN1 VAMP7 EIF3G EPS15L1 DTX3 S100A9 RNF222 PP2D1 PTGES3L ANK1 MCRIP2 PARP16 ARPC5L
SPO11 C12orf42 SLC7A6OS RTL4 OGFOD3 HOMER3 EMID1 PIF1 C5AR1 CITED1 VARS2 NFE2L2 ACOT4 PSAP A3GALT2 PEG10 DCDC2 E2F6 MYO1F SMOC1 COMTD1 CPSF3 SLC44A4 ZNF420 MAP3K11
SPP2 RPL12 OAS3 CCDC137 ISLR BTNL2 DMRT3 C5orf52 RAB34 HSPA4L NSUN5 ARL11 BIN1 ADGRG3 C10orf62 ANKRD2 PSMD4 MATN3 MAP4K1 EPHA1 DDRGK1 GREB1 RAD9B DYNLT5 PRMT7
GJD3 WDR46 RSPO3 MED31 SOX21 CLPTM1 FBXW10 GDPGP1 SMIM12 SLC26A6 TOMM40L FLI1 NTNG1 TMEM218 CIAO1 TMEM11 DENND1C KIFC1 FBF1 B4GALT4 SLC22A8 MYDGF F2RL3 APBB1 GJA3
PKD1L3 CLEC6A GPR151 ODAD2 COA4 EMP3 SNRNP25 CCR3 GPX1 ANKRD16 GIMAP6 SRPRA NCDN DBP FIMP1 TMEM221 LHX9 SPATA20 SH3BP1 TLN1 TRDN CARNS1 ID4 SYTL3 APOE
NAT1 SCGB3A2 SLC39A9 ADAMTSL4 IDH3G CLDN17 ANGPT1 PAPOLA RPA2 ARRDC2 HAPLN2 DCDC1 MEX3A TIMM50 PAQR3 CYP4F12 CNTNAP2 TTN B9D2 CAMKMT ZCCHC8 KMT5C PARD3 ATAD2B EXOSC6
ZNF750 GPR108 KLHL1 NRSN2 ZNF208 FAIM WFDC8 SNX5 H2BC7 PATL2 CCT3 NMUR2 RBM47 TRIM24 P2RY13 DDX59 CD8B STOML2 MMP23B GDF2 SLCO4A1 WDSUB1 CST3 TFB1M SDF4
CBY3 AIF1 RCAN3 SYNC GPATCH2 CGRRF1 PSKH1 HESX1 NCOA4 DSG1 HEATR5A HES7 GLRX2 SYNE1 MYBBP1A DPF2 TBATA CCT5 KCNK13 HNF4G CYP2U1 ESRP2 ATP2C1 EGFLAM EHD4
KAZALD1 NUDT22 ZFAND5 MTBP IVD CIDEB LIG4 TRIM26 PRDX6 SRXN1 SCX RUFY4 NDUFB8 GPLD1 CALB2 ADAM32 SMARCD3 TG PRR5 PALM2AKAP2 MEOX1 RBM19 RAB43 TMCC2 EGFL8
ING4 GDI2 RNF135 PIEZO2 PBX2 ANKDD1B DNER LPP CYP26A1 NFX1 FSHB HDLBP DCAF15 TRIM38 DACH1 GPR171 DBI CLDN5 GMIP PTGDR2 CYSLTR1 FERMT3 DDX25 GAL PDE6D
CAMK2D C5 PRKD2 TMEM108 TRMT10A FAM90A1 DRC11 NAXE CBLN4 SLC29A1 ELK3 ARHGAP9 WDR5B SEPHS1 GPR174 CELA1 CRYBB1 GDF9 SDR42E1 ARHGEF5 HIC1 ATPAF2 ATP6V0D2 ZZZ3 CAND2
OR2T8 ATP6V1C1 BNIP5 CD70 SDSL CLCN6 TSTD1 LMOD2 ACKR5 HDAC3 SEC16A HIRIP3 ASTL PROKR2 FAAP20 ZNF521 WFIKKN1 VTA1 GUCA1B URGCP NFAM1 POLK RAB19 BPHL PIGX
LIPE KLHL15 CATSPERB NUTF2 APOBR OAS1 MYH11 ABCG2 CCDC42 SEMA4C IRF9 MARCHF1 RTP1 TAF6L IFT27 ZNF446 PARP4 ULBP1 ETNK2 EGFL6 PLPP4 PCTP EIF2AK2 DPY19L4
